# cellular response to sucrose stimulus

Organism: Homo sapiens
Source: Gene Ontology annotations
Aspect: biological process
Evidence codes: IDA direct assay

Any process that results in a change in state or activity of a cell (in terms of movement, secretion, enzyme production, gene expression, etc.) as a result of a sucrose stimulus.

Genes annotated directly (1):
- CALCRL (calcitonin receptor like receptor): involved in, IDA PMID:10882736

Identifier: GO:0071329
Parent terms: is a response to sucrose; is a cellular response to disaccharide stimulus
